# Peribronchovascular interstitial thickening

Organism: Homo sapiens
Source: Human Phenotype Ontology gene annotations

Thickening of the peribronchovascular interstitium, a connective tissue sheath that surrounds the central bronchi and pulmonary arteries. The peribronchovascular interstitium extends from the level of the pulmonary hila into the peripheral lung. This feature may be ascertained on high-resolution computer tomography.

Genes with this phenotype in their diseases (53):
- BRWD1 (bromodomain and WD repeat domain containing 1): Primary ciliary dyskinesia (ORPHA:244, occasional)
- CCDC39 (coiled-coil domain 39 molecular ruler complex subunit): Primary ciliary dyskinesia (ORPHA:244, occasional)
- CCDC40 (coiled-coil domain 40 molecular ruler complex subunit): Primary ciliary dyskinesia (ORPHA:244, occasional)
- CCNO (cyclin O): Primary ciliary dyskinesia (ORPHA:244, occasional)
- CFAP221 (cilia and flagella associated protein 221): Primary ciliary dyskinesia (ORPHA:244, occasional)
- CFAP298 (cilia and flagella associated protein 298): Primary ciliary dyskinesia (ORPHA:244, occasional)
- CFAP300 (cilia and flagella associated protein 300): Primary ciliary dyskinesia (ORPHA:244, occasional)
- CFAP74 (cilia and flagella associated protein 74): Primary ciliary dyskinesia (ORPHA:244, occasional)
- CLXN (calaxin): Primary ciliary dyskinesia (ORPHA:244, occasional)
- DAW1 (dynein assembly factor with WD repeats 1): Primary ciliary dyskinesia (ORPHA:244, occasional)
- DNAAF1 (dynein axonemal assembly factor 1): Primary ciliary dyskinesia (ORPHA:244, occasional)
- DNAAF11 (dynein axonemal assembly factor 11): Primary ciliary dyskinesia (ORPHA:244, occasional)
- DNAAF19 (dynein axonemal assembly factor 19): Primary ciliary dyskinesia (ORPHA:244, occasional)
- DNAAF2 (dynein axonemal assembly factor 2): Primary ciliary dyskinesia (ORPHA:244, occasional)
- DNAAF3 (dynein axonemal assembly factor 3): Primary ciliary dyskinesia (ORPHA:244, occasional)
- DNAAF4 (dynein axonemal assembly factor 4): Primary ciliary dyskinesia (ORPHA:244, occasional)
- DNAAF5 (dynein axonemal assembly factor 5): Primary ciliary dyskinesia (ORPHA:244, occasional)
- DNAAF6 (dynein axonemal assembly factor 6): Primary ciliary dyskinesia (ORPHA:244, occasional)
- DNAH1 (dynein axonemal heavy chain 1): Primary ciliary dyskinesia (ORPHA:244, occasional)
- DNAH11 (dynein axonemal heavy chain 11): Primary ciliary dyskinesia (ORPHA:244, occasional)
- DNAH5 (dynein axonemal heavy chain 5): Primary ciliary dyskinesia (ORPHA:244, occasional)
- DNAH7 (dynein axonemal heavy chain 7): Primary ciliary dyskinesia (ORPHA:244, occasional)
- DNAH9 (dynein axonemal heavy chain 9): Primary ciliary dyskinesia (ORPHA:244, occasional)
- DNAI1 (dynein axonemal intermediate chain 1): Primary ciliary dyskinesia (ORPHA:244, occasional)
- DNAI2 (dynein axonemal intermediate chain 2): Primary ciliary dyskinesia (ORPHA:244, occasional)
- DNAJB13 (DnaJ heat shock protein family (Hsp40) member B13): Primary ciliary dyskinesia (ORPHA:244, occasional)
- DNAL1 (dynein axonemal light chain 1): Primary ciliary dyskinesia (ORPHA:244, occasional)
- DRC1 (dynein regulatory complex subunit 1): Primary ciliary dyskinesia (ORPHA:244, occasional)
- DRC2 (dynein regulatory complex subunit 2): Primary ciliary dyskinesia (ORPHA:244, occasional)
- DRC4 (dynein regulatory complex subunit 4): Primary ciliary dyskinesia (ORPHA:244, occasional)
- FOXJ1 (forkhead box J1): Primary ciliary dyskinesia (ORPHA:244, occasional)
- GAS2L2 (growth arrest specific 2 like 2): Primary ciliary dyskinesia (ORPHA:244, occasional)
- HYDIN (HYDIN axonemal central pair apparatus protein): Primary ciliary dyskinesia (ORPHA:244, occasional)
- LRRC56 (leucine rich repeat containing 56): Primary ciliary dyskinesia (ORPHA:244, occasional)
- MCIDAS (multiciliate differentiation and DNA synthesis associated cell cycle protein): Primary ciliary dyskinesia (ORPHA:244, occasional)
- NEK10 (NIMA related kinase 10): Primary ciliary dyskinesia (ORPHA:244, occasional)
- NME5 (NME/NM23 family member 5): Primary ciliary dyskinesia (ORPHA:244, occasional)
- NME8 (NME/NM23 family member 8): Primary ciliary dyskinesia (ORPHA:244, occasional)
- ODAD1 (outer dynein arm docking complex subunit 1): Primary ciliary dyskinesia (ORPHA:244, occasional)
- ODAD2 (outer dynein arm docking complex subunit 2): Primary ciliary dyskinesia (ORPHA:244, occasional)
- ODAD3 (outer dynein arm docking complex subunit 3): Primary ciliary dyskinesia (ORPHA:244, occasional)
- ODAD4 (outer dynein arm docking complex subunit 4): Primary ciliary dyskinesia (ORPHA:244, occasional)
- OFD1 (OFD1 centriole and centriolar satellite protein): Primary ciliary dyskinesia (ORPHA:244, occasional)
- RPGR (retinitis pigmentosa GTPase regulator): Primary ciliary dyskinesia (ORPHA:244, occasional)
- RSPH1 (radial spoke head component 1): Primary ciliary dyskinesia (ORPHA:244, occasional)
- RSPH3 (radial spoke head 3): Primary ciliary dyskinesia (ORPHA:244, occasional)
- RSPH4A (radial spoke head component 4A): Primary ciliary dyskinesia (ORPHA:244, occasional)
- RSPH9 (radial spoke head component 9): Primary ciliary dyskinesia (ORPHA:244, occasional)
- SPAG1 (sperm associated antigen 1): Primary ciliary dyskinesia (ORPHA:244, occasional)
- SPEF2 (sperm flagellar and cilia associated 2): Primary ciliary dyskinesia (ORPHA:244, occasional)
- STK36 (serine/threonine kinase 36): Primary ciliary dyskinesia (ORPHA:244, occasional)
- TTC12 (tetratricopeptide repeat domain 12): Primary ciliary dyskinesia (ORPHA:244, occasional)
- ZMYND10 (zinc finger MYND-type containing 10): Primary ciliary dyskinesia (ORPHA:244, occasional)

Identifier: HP:0025177
Parent terms: is a Abnormal pulmonary interstitial morphology
